# positive regulation of chemotaxis

Organism: Canis lupus familiaris
Source: Gene Ontology annotations
Aspect: biological process
Evidence codes: IBA biological aspect of ancestor; IEA electronic annotation; ISS sequence or structural similarity

Any process that activates or increases the frequency, rate or extent of the directed movement of a motile cell or organism in response to a specific chemical concentration gradient.

Genes annotated directly (4):
- TGFB1 (transforming growth factor beta 1): involved in, IEA; ISS
- RARRES2 (retinoic acid receptor responder 2): involved in, IBA; IEA
- PDGFB (platelet derived growth factor subunit B): involved in, ISS
- CXCR3 (C-X-C motif chemokine receptor 3): involved in, ISS

Genes annotated directly: involved in, IEA (8):
AIF1 CCL26 CXCL12 F2RL1 PDGFRA PDGFRB STX4 THBS1

Further genes annotated to more specific terms (61):
- A0A8I3Q4R3
- ADAM10 (ADAM metallopeptidase domain 10)
- AKIRIN1 (akirin 1)
- BMPR2 (bone morphogenetic protein receptor type 2)
- C3AR1 (complement C3a receptor 1)
- C5AR1 (complement C5a receptor 1)
- CALR (calreticulin)
- CAMK1D (calcium/calmodulin dependent protein kinase ID)
- CCL19 (C-C motif chemokine ligand 19)
- CCL21 (C-C motif chemokine ligand 21)
- CCL3 (chemokine (C-C motif) ligand 3)
- CCR1 (chemokine (C-C motif) receptor 1)
- CCR2 (C-C motif chemokine receptor 2)
- CCR6 (C-C motif chemokine receptor 6)
- CCR7 (C-C motif chemokine receptor 7)
- CDH13 (cadherin 13)
- CMKLR1 (chemerin chemokine-like receptor 1)
- CREB3 (cAMP responsive element binding protein 3)
- CSF1 (colony stimulating factor 1)
- CX3CR1 (C-X3-C motif chemokine receptor 1)
- CXCL10 (C-X-C motif chemokine ligand 10)
- CXCL13 (C-X-C motif chemokine ligand 13)
- CXCL17 (C-X-C motif chemokine ligand 17)
- CXCL8 (C-X-C motif chemokine ligand 8)
- DAPK2 (death associated protein kinase 2)
- DEFB124 (defensin beta 124)
- DSCAM (DS cell adhesion molecule)
- FGF16 (fibroblast growth factor 16)
- FPR2 (formyl peptide receptor 2)
- GAS6 (growth arrest specific 6)
- HMGB1 (high mobility group box 1)
- IL12A (interleukin 12A)
- IL16 (interleukin 16)
- IL23A (interleukin 23 subunit alpha)
- LGMN (legumain)
- MCU (mitochondrial calcium uniporter)
- MET (MET proto-oncogene, receptor tyrosine kinase)
- MOSPD2 (motile sperm domain containing 2)
- MSTN (myostatin)
- NTF3 (neurotrophin 3)
- NTRK3 (neurotrophic receptor tyrosine kinase 3)
- OXSR1 (oxidative stress responsive kinase 1)
- P2RX4 (purinergic receptor P2X 4)
- PGF (placental growth factor)
- PRKD2 (protein kinase D2)
- PTK2B (protein tyrosine kinase 2 beta)
- RAC2 (Rac family small GTPase 2)
- S100A14 (S100 calcium binding protein A14)
- SCG2 (secretogranin II)
- SERPINE1 (serpin family E member 1)
- SPI1 (Spi-1 proto-oncogene)
- STK39 (serine/threonine kinase 39)
- THBS4 (thrombospondin 4)
- TRPV4 (transient receptor potential cation channel subfamily V member 4)
- VEGFA (vascular endothelial growth factor A)
- VEGFB (vascular endothelial growth factor B)
- VEGFC (vascular endothelial growth factor C)
- VEGFD (vascular endothelial growth factor D)
- WNK1 (WNK lysine deficient protein kinase 1)
- WNT5A (Wnt family member 5A)
- ZNF580 (zinc finger protein 580)

Identifier: GO:0050921
Synonyms: up regulation of chemotaxis; up-regulation of chemotaxis; upregulation of chemotaxis
Parent terms: is a positive regulation of response to external stimulus; is a positive regulation of locomotion; is a regulation of chemotaxis
Regulates: positively regulates chemotaxis
Child terms with annotated genes: positive regulation of leukocyte chemotaxis (53); positive regulation of axon extension involved in axon guidance (2); positive regulation of positive chemotaxis (12); positive regulation of smooth muscle cell chemotaxis (1); positive regulation of cell chemotaxis to fibroblast growth factor (1); positive regulation of astrocyte chemotaxis (1); positive regulation of endothelial cell chemotaxis (5)
